Organism: Homo sapiens
Source: Enrichr library Rare Diseases AutoRIF Gene Lists
Set type: genes associated with a disease
Resource: https://amp.pharm.mssm.edu/geneshot/

Genes (10):
BAD PRKN CAST SLC19A2 SLC19A1 CD46 FOLR2 FOLR1 SLC19A3 SLC46A1

Gene list: Basal ganglia disease biotin-responsive
